Compound: guanabenz
Species: Homo sapiens
Database: DrugCentral

Targets (12):
- ADRA1D (adrenoceptor alpha 1D): pKi 6.801; gpcr
- ADRA2A (adrenoceptor alpha 2A): agonist; mechanism of action; pKi 7.824; gpcr
- ADRA2B (adrenoceptor alpha 2B): agonist; mechanism of action; pKi 7.167; gpcr
- ADRA2C (adrenoceptor alpha 2C): agonist; mechanism of action; pKi 6.793; gpcr
- HTR1A (5-hydroxytryptamine receptor 1A): pKi 5.928; gpcr
- HTR2A (5-hydroxytryptamine receptor 2A): pKi 6.951; gpcr
- HTR2B (5-hydroxytryptamine receptor 2B): pKi 7.208; gpcr
- HTR2C (5-hydroxytryptamine receptor 2C): pKi 6.971; gpcr
- MAOA (monoamine oxidase A): pIC50 5.748; enzyme
- NISCH (nischarin): pKi 7.46; membrane receptor
- SLC22A1 (solute carrier family 22 member 1): pIC50 5.31; transporter
- TAAR1 (trace amine associated receptor 1): pEC50 7.05; gpcr
